# Hirsutism

Organism: Homo sapiens
Source: Human Phenotype Ontology gene annotations

Abnormally increased hair growth referring to a male pattern of body hair (androgenic hair).

Genes with this phenotype in their diseases (145):
- ABCA5 (ATP binding cassette subfamily A member 5): Gingival fibromatosis-hypertrichosis syndrome (ORPHA:2026, very frequent); gingival fibromatosis-hypertrichosis syndrome (OMIM:135400)
- WNT4 (Wnt family member 4): mullerian aplasia and hyperandrogenism (OMIM:158330, very frequent); Müllerian aplasia and hyperandrogenism (ORPHA:247768, very frequent)
- PUM1 (pumilio RNA binding family member 1): neurodevelopmental disorder with motor abnormalities, seizures, and facial dysmorphism (OMIM:620719, 1/1)
- CCBE1 (collagen and calcium binding EGF domains 1): Hennekam lymphangiectasia-lymphedema syndrome 1 (OMIM:235510)
- GNB2 (G protein subunit beta 2): neurodevelopmental disorder with hypotonia and dysmorphic facies (OMIM:619503, 1/12)
- WDR26 (WD repeat domain 26): Skraban-Deardorff syndrome (OMIM:617616, 1/8)
- SETBP1 (SET binding protein 1): intellectual developmental disorder, autosomal dominant 29 (OMIM:616078, 1/6)
- MGAT2 (alpha-1,6-mannosyl-glycoprotein 2-beta-N-acetylglucosaminyltransferase): MGAT2-congenital disorder of glycosylation (OMIM:212066, occasional); MGAT2-CDG (ORPHA:79329, occasional)
- MDGA2 (MAM domain containing glycosylphosphatidylinositol anchor 2): developmental and epileptic encephalopathy 122 (OMIM:621608, 1/8)
- CCDC28B (coiled-coil domain containing 28B): Bardet-Biedl syndrome 1 (OMIM:209900)
- ARID1A (AT-rich interaction domain 1A): Coffin-Siris syndrome (ORPHA:1465, frequent); intellectual disability, autosomal dominant 14 (OMIM:614607, 3/3)
- TBCK (TBC1 domain containing kinase): hypotonia, infantile, with psychomotor retardation and characteristic facies 3 (OMIM:616900, 4/22); TBCK-related encephalopathy-severe hypotonia-craniofacial dysmorphism syndrome (ORPHA:488632, occasional)
- FRMD4A (FERM domain containing 4A): severe intellectual disability-corpus callosum agenesis-facial dysmorphism-cerebellar ataxia syndrome (OMIM:616819); Severe intellectual disability-corpus callosum agenesis-facial dysmorphism-cerebellar ataxia syndrome (ORPHA:466688, frequent)
- MAB21L1 (mab-21 like 1): cerebellar, ocular, craniofacial, and genital syndrome (OMIM:618479, 1/1); Cerebello-oculo-facio-genital syndrome (ORPHA:495875, frequent)
- CNOT2 (CCR4-NOT transcription complex subunit 2): intellectual developmental disorder with nasal speech, dysmorphic facies, and variable skeletal anomalies (OMIM:618608, 2/4)
- PPARG (peroxisome proliferator activated receptor gamma): PPARG-related familial partial lipodystrophy (OMIM:604367)
- TBCD (tubulin folding cofactor D): Early-onset progressive diffuse brain atrophy-microcephaly-muscle weakness-optic atrophy syndrome (ORPHA:496641, very rare)
- ATP6V1B2 (ATPase H+ transporting V1 subunit B2): Zimmermann-Laband syndrome 2 (OMIM:616455, 1/2)
- XYLT1 (xylosyltransferase 1): XYLT1-CDG (ORPHA:370930, occasional)
- EIF4A2 (eukaryotic translation initiation factor 4A2): neurodevelopmental disorder with hypotonia and speech delay, with or without seizures (OMIM:620455, 1/1)
- BCL11B (BCL11 transcription factor B): immunodeficiency 49 (OMIM:617237)
- RECQL (RecQ like helicase): RECON progeroid syndrome (OMIM:620370, 2/6)
- ARID2 (AT-rich interaction domain 2): Coffin-Siris syndrome (ORPHA:1465, frequent)
- RIN2 (Ras and Rab interactor 2): RIN2 syndrome (ORPHA:217335, very frequent)
- FLNA (filamin A): frontometaphyseal dysplasia 1 (OMIM:305620)
- SMARCB1 (SWI/SNF related BAF chromatin remodeling complex subunit B1): Coffin-Siris syndrome (ORPHA:1465, frequent); intellectual disability, autosomal dominant 15 (OMIM:614608, 3/4)
- SOX6 (SRY-box transcription factor 6): Tolchin-Le Caignec syndrome (OMIM:618971, 1/19)
- SETD2 (SET domain containing 2, histone lysine methyltransferase): Luscan-Lumish syndrome (OMIM:616831)
- PDE11A (phosphodiesterase 11A): Carney complex (ORPHA:1359, occasional)
- FUT8 (fucosyltransferase 8): congenital disorder of glycosylation with defective fucosylation 1 (OMIM:618005, 1/3)
- RPL10 (ribosomal protein L10): X-linked intellectual disability-cerebellar hypoplasia-spondylo-epiphyseal dysplasia syndrome (ORPHA:459070, occasional)
- UBE2A (ubiquitin conjugating enzyme E2 A): intellectual developmental disorder, X-linked, syndromic, Nascimento type (OMIM:300860, 7/8)
- SMO (smoothened, frizzled class receptor): Curry-Jones syndrome (OMIM:601707, 1/10)
- CAV1 (caveolin 1): congenital generalized lipodystrophy type 3 (OMIM:612526)
- SMARCD1 (SWI/SNF related BAF chromatin remodeling complex subunit D1): Coffin-Siris syndrome (ORPHA:1465, frequent)
- NR3C1 (nuclear receptor subfamily 3 group C member 1): Generalized glucocorticoid resistance syndrome (ORPHA:786, very frequent); Cushing disease (ORPHA:96253, frequent); glucocorticoid resistance (OMIM:615962)
- ATRX (ATRX chromatin remodeler): Cushing disease (ORPHA:96253, frequent)
- ADAMTS2 (ADAM metallopeptidase with thrombospondin type 1 motif 2): Dermatosparaxis Ehlers-Danlos syndrome (ORPHA:1901, occasional); Ehlers-Danlos syndrome, dermatosparaxis type (OMIM:225410, 2/4)
- KCNH1 (potassium voltage-gated channel subfamily H member 1): Zimmermann-Laband syndrome 1 (OMIM:135500, 3/6)
- BBS1 (Bardet-Biedl syndrome 1): Bardet-Biedl syndrome 1 (OMIM:209900)
- PRKAR1A (protein kinase cAMP-dependent type I regulatory subunit alpha): Carney complex (ORPHA:1359, occasional); Carney complex, type 1 (OMIM:160980)
- WDR81 (WD repeat domain 81): cerebellar ataxia, impaired intellectual development, and dysequilibrium syndrome 2 (OMIM:610185)
- SMC3 (structural maintenance of chromosomes 3): Cornelia de Lange syndrome 3 (OMIM:610759, 16/18)
- LRPPRC (leucine rich pentatricopeptide repeat containing): congenital lactic acidosis, Saguenay-Lac-Saint-Jean type (OMIM:220111, 2/10)
- HIVEP2 (HIVEP zinc finger 2): intellectual developmental disorder, autosomal dominant 43 (OMIM:616977, 2/9)
- HSPG2 (heparan sulfate proteoglycan 2): Dyssegmental dysplasia, Silverman-Handmaker type (ORPHA:1865, occasional)
- TBC1D20 (TBC1 domain family member 20): Warburg micro syndrome 4 (OMIM:615663, 1/7)
- HNRNPR (heterogeneous nuclear ribonucleoprotein R): neurodevelopmental disorder with dysmorphic facies and skeletal and brain abnormalities (OMIM:620073, 3/4)
- CDH23 (cadherin related 23): Cushing disease (ORPHA:96253, frequent)
- NAGLU (N-acetyl-alpha-glucosaminidase): mucopolysaccharidosis type 3B (OMIM:252920)
- TP53 (tumor protein p53): Cushing disease (ORPHA:96253, frequent)
- USP8 (ubiquitin specific peptidase 8): Cushing disease (ORPHA:96253, frequent); ACTH-secreting pituitary adenoma (OMIM:219090)
- ARL6 (ARF like GTPase 6): Bardet-Biedl syndrome 1 (OMIM:209900)
- POR (cytochrome p450 oxidoreductase): Congenital adrenal hyperplasia due to cytochrome P450 oxidoreductase deficiency (ORPHA:95699, frequent)
- UFC1 (ubiquitin-fold modifier conjugating enzyme 1): neurodevelopmental disorder with spasticity and poor growth (OMIM:618076, 1/8)
- IPO8 (importin 8): VISS syndrome (OMIM:619472, 1/9)
- TTC5 (tetratricopeptide repeat domain 5): neurodevelopmental disorder with cerebral atrophy and variable facial dysmorphism (OMIM:619244, 1/8)
- BSCL2 (BSCL2 lipid droplet biogenesis associated, seipin): congenital generalized lipodystrophy type 2 (OMIM:269700)
- TAF6 (TATA-box binding protein associated factor 6): Alazami-Yuan syndrome (OMIM:617126, 4/4)
- BMP15 (bone morphogenetic protein 15): ovarian dysgenesis 2 (OMIM:300510, 2/2)
- TOE1 (target of EGR1, exonuclease): pontocerebellar hypoplasia type 7 (OMIM:614969, 1/13)
- ARX (aristaless related homeobox): corpus callosum agenesis-abnormal genitalia syndrome (OMIM:300004)
- COPB1 (coat protein complex I subunit beta 1): Baralle-Macken syndrome (OMIM:619255, 2/6)
- NIPBL (NIPBL cohesin loading factor): Cornelia de Lange syndrome 1 (OMIM:122470, 39/56)
- LMNA (lamin A/C): familial partial lipodystrophy, Dunnigan type (OMIM:151660)
- ALMS1 (ALMS1 centrosome and basal body associated protein): Alström syndrome (ORPHA:64, occasional)
- H6PD (hexose-6-phosphate dehydrogenase/glucose 1-dehydrogenase): cortisone reductase deficiency 1 (OMIM:604931, 3/4)
- INPP4A (inositol polyphosphate-4-phosphatase type I A): neurodevelopmental disorder with growth impairment, quadriparesis, and poor or absent speech (OMIM:621354, 1/1)
- POLR3A (RNA polymerase III subunit A): Wiedemann-Rautenstrauch syndrome (ORPHA:3455, frequent)
- WDR83OS (WD repeat domain 83 opposite strand): neurodevelopmental disorder with variable familial hypercholanemia (OMIM:621016, 1/14)
- DPF2 (double PHD fingers 2): Coffin-Siris syndrome (ORPHA:1465, frequent)
- AGPAT2 (1-acylglycerol-3-phosphate O-acyltransferase 2): congenital generalized lipodystrophy type 1 (OMIM:608594)
- AIP (AHR interacting HSP90 co-chaperone): ACTH-secreting pituitary adenoma (OMIM:219090)
- INSR (insulin receptor): Donohue syndrome (OMIM:246200, 3/3); insulin-resistance syndrome type A (OMIM:610549, 1/1); Rabson-Mendenhall syndrome (ORPHA:769, frequent)
- PEPD (peptidase D): Prolidase deficiency (ORPHA:742, frequent)
- ASXL3 (ASXL transcriptional regulator 3): Bainbridge-Ropers syndrome (OMIM:615485, 2/16)
- GLB1 (galactosidase beta 1): GM1 gangliosidosis type 1 (ORPHA:79255, occasional)
- GNE (glucosamine (UDP-N-acetyl)-2-epimerase/N-acetylmannosamine kinase): sialuria (OMIM:269921, 1/3)
- PAPSS2 (3'-phosphoadenosine 5'-phosphosulfate synthase 2): spondyloepimetaphyseal dysplasia, PAPSS2 type (OMIM:612847)
- FGFR2 (fibroblast growth factor receptor 2): bent bone dysplasia syndrome 1 (OMIM:614592, 3/3); FGFR2-related bent bone dysplasia (ORPHA:313855, very frequent)
- ARMC5 (armadillo repeat containing 5): Cushing syndrome due to bilateral macronodular adrenocortical disease (ORPHA:189427, frequent)
- OFD1 (OFD1 centriole and centriolar satellite protein): Joubert syndrome 10 (OMIM:300804, 1/1)
- HDAC8 (histone deacetylase 8): Cornelia de Lange syndrome 5 (OMIM:300882, 5/5)
- BRAF (B-Raf proto-oncogene, serine/threonine kinase): Cushing disease (ORPHA:96253, frequent)
- MMP14 (matrix metallopeptidase 14): Winchester syndrome (OMIM:277950, 1/2); Multicentric osteolysis-nodulosis-arthropathy spectrum (ORPHA:371428, very frequent)
- LMNB2 (lamin B2): lipodystrophy, partial, acquired, susceptibility to (OMIM:608709)
- VPS33A (VPS33A core subunit of CORVET and HOPS complexes): mucopolysaccharidosis-plus syndrome (OMIM:617303, 1/2)
- FBXO11 (F-box protein 11): intellectual developmental disorder with dysmorphic facies and behavioral abnormalities (OMIM:618089, 1/20)
- TASP1 (taspase 1): Suleiman-El-Hattab syndrome (OMIM:618950, 2/4)
- CDK5 (cyclin dependent kinase 5): lissencephaly 7 with cerebellar hypoplasia (OMIM:616342, 10/10)
- MAP3K1 (mitogen-activated protein kinase kinase kinase 1): 46,XY sex reversal 6 (OMIM:613762, occasional)
- ARID1B (AT-rich interaction domain 1B): Coffin-Siris syndrome (ORPHA:1465, frequent)
- SMARCA4 (SWI/SNF related BAF chromatin remodeling complex subunit ATPase 4): Coffin-Siris syndrome (ORPHA:1465, frequent)
- MOGS (mannosyl-oligosaccharide glucosidase): MOGS-CDG (ORPHA:79330, frequent)
- SMC1A (structural maintenance of chromosomes 1A): Cornelia de Lange syndrome 2 (OMIM:300590); developmental and epileptic encephalopathy, 85, with or without midline brain defects (OMIM:301044, 1/10)
- SMARCC2 (SWI/SNF related BAF chromatin remodeling complex subunit C2): Coffin-Siris syndrome (ORPHA:1465, frequent)
- SMARCD2 (SWI/SNF related BAF chromatin remodeling complex subunit D2): specific granule deficiency 2 (OMIM:617475, 2/3)
- EP300 (EP300 lysine acetyltransferase): Rubinstein-Taybi syndrome due to CREBBP mutations (OMIM:180849, 5/6); Rubinstein-Taybi syndrome due to EP300 haploinsufficiency (OMIM:613684, 3/9)
- MMP2 (matrix metallopeptidase 2): Multicentric osteolysis-nodulosis-arthropathy spectrum (ORPHA:371428, very frequent); multicentric osteolysis, nodulosis, and arthropathy (OMIM:259600, 3/3)
- CREBBP (CREB binding lysine acetyltransferase): Rubinstein-Taybi syndrome due to CREBBP mutations (OMIM:180849, 5/6)
- HSD3B2 (hydroxy-delta-5-steroid dehydrogenase, 3 beta- and steroid delta-isomerase 2): Congenital adrenal hyperplasia due to 3-beta-hydroxysteroid dehydrogenase deficiency (ORPHA:90791, occasional)
- ASXL1 (ASXL transcriptional regulator 1): Bohring-Opitz syndrome (OMIM:605039)
- SGSH (N-sulfoglucosamine sulfohydrolase): mucopolysaccharidosis type 3A (OMIM:252900)
- GNS (glucosamine (N-acetyl)-6-sulfatase): mucopolysaccharidosis type 3D (OMIM:252940)
- NKX6-2 (NK6 homeobox 2): NKX6-2-related autosomal recessive hypomyelinating leukodystrophy (ORPHA:527497, occasional)
- CAVIN1 (caveolae associated protein 1): congenital generalized lipodystrophy type 4 (OMIM:613327, occasional)
- KMT2D (lysine methyltransferase 2D): Kabuki syndrome 1 (OMIM:147920)
- ERCC6 (ERCC excision repair 6, chromatin remodeling factor): cerebrooculofacioskeletal syndrome 1 (OMIM:214150)
- GUSB (glucuronidase beta): mucopolysaccharidosis type 7 (OMIM:253220)
- SMARCE1 (SWI/SNF related BAF chromatin remodeling complex subunit E1): Coffin-Siris syndrome (ORPHA:1465, frequent)
- CYP11B1 (cytochrome P450 family 11 subfamily B member 1): Congenital adrenal hyperplasia due to 11-beta-hydroxylase deficiency (ORPHA:90795, frequent)
- MAP3K7 (mitogen-activated protein kinase kinase kinase 7): frontometaphyseal dysplasia 2 (OMIM:617137, occasional)
- KDM1A (lysine demethylase 1A): Cushing syndrome due to bilateral macronodular adrenocortical disease (ORPHA:189427, frequent)
- PRKACA (protein kinase cAMP-activated catalytic subunit alpha): pigmented nodular adrenocortical disease, primary, 4 (OMIM:615830)
- HGSNAT (heparan-alpha-glucosaminide N-acetyltransferase): mucopolysaccharidosis type 3C (OMIM:252930, 1/11)
- IDUA (alpha-L-iduronidase): Hurler syndrome (OMIM:607014); Hurler-Scheie syndrome (OMIM:607015)
- EMC10 (ER membrane protein complex subunit 10): neurodevelopmental disorder with dysmorphic facies and variable seizures (OMIM:619264, 2/2)
- NANS (N-acetylneuraminate synthase): spondyloepimetaphyseal dysplasia, Genevieve type (OMIM:610442)
- CAPN15 (calpain 15): oculogastrointestinal-neurodevelopmental syndrome (OMIM:619318, 1/5)
- ARSB (arylsulfatase B): mucopolysaccharidosis type 6 (OMIM:253200, 26/28)
- SOX4 (SRY-box transcription factor 4): Coffin-Siris syndrome (ORPHA:1465, frequent)
- OTUD5 (OTU deubiquitinase 5): multiple congenital anomalies-neurodevelopmental syndrome, X-linked (OMIM:301056, 8/20)
- ALPK3 (alpha kinase 3): cardiomyopathy, familial hypertrophic 27 (OMIM:618052, 2/2)
- CACNA1G (calcium voltage-gated channel subunit alpha1 G): spinocerebellar ataxia 42, early-onset, severe, with neurodevelopmental deficits (OMIM:618087, 1/4)
- SRCAP (Snf2 related CREBBP activator protein): Floating-Harbor syndrome (OMIM:136140)
- PLAA (phospholipase A2 activating protein): PLAA-associated neurodevelopmental disorder (ORPHA:521426, frequent); neurodevelopmental disorder with progressive microcephaly, spasticity, and brain anomalies (OMIM:617527, 6/8)
- USP48 (ubiquitin specific peptidase 48): Cushing disease (ORPHA:96253, frequent)
- GNAS (GNAS complex locus): Cushing syndrome due to bilateral macronodular adrenocortical disease (ORPHA:189427, frequent)
- FSHR (follicle stimulating hormone receptor): Ovarian hyperstimulation syndrome (ORPHA:64739, very frequent)
- TRIO (trio Rho guanine nucleotide exchange factor): intellectual developmental disorder, autosomal dominant 44, with microcephaly (OMIM:617061, 1/14)
- MAU2 (MAU2 sister chromatid cohesion factor): Cornelia de Lange syndrome 7 (OMIM:621570, 1/1)
- SOX11 (SRY-box transcription factor 11): Coffin-Siris syndrome (ORPHA:1465, frequent)
- AIMP2 (aminoacyl tRNA synthetase complex interacting multifunctional protein 2): leukodystrophy, hypomyelinating, 17 (OMIM:618006, 2/4)
- UGGT1 (UDP-glucose glycoprotein glucosyltransferase 1): Congenital disorder of glycosylation, type IICC (OMIM:621381, 3/3)
- SPEN (spen family transcriptional repressor): Radio-Tartaglia syndrome (OMIM:619312, 2/32)
- SHROOM4 (shroom family member 4): X-linked intellectual disability, Stocco Dos Santos type (ORPHA:85288, frequent)
- TAF1 (TATA-box binding protein associated factor 1): intellectual developmental disorder, X-linked, syndromic 33 (OMIM:300966, 3/12)
- ADNP (activity dependent neuroprotector homeobox): Helsmoortel-Van der Aa syndrome (ORPHA:404448, very rare)
- PLAAT3 (phospholipase A and acyltransferase 3): lipodystrophy, familial partial, type 9 (OMIM:620683, 4/4)
- MAP1B (microtubule associated protein 1B): periventricular nodular heterotopia 9 (OMIM:618918, 1/1)
- ADAMTSL2 (ADAMTS like 2): Dermatosparaxis Ehlers-Danlos syndrome (ORPHA:1901, occasional)
- NOTCH2 (notch receptor 2): acroosteolysis dominant type (OMIM:102500)
- KDM6A (lysine demethylase 6A): Kabuki syndrome 2 (OMIM:300867, 1/3); Kabuki syndrome 1 (OMIM:147920)
- GLI3 (GLI family zinc finger 3): Greig cephalopolysyndactyly syndrome (OMIM:175700, occasional)
- WAC (WW domain containing adaptor with coiled-coil): DeSanto-Shinawi syndrome due to WAC point mutation (OMIM:616708); Facial dysmorphism-developmental delay-behavioral abnormalities syndrome due to WAC point mutation (ORPHA:466950, occasional)

Genes in whose patients this phenotype was looked for and not seen (1):
- ARID2 : Coffin-Siris syndrome 6 (OMIM:617808, 0/3)

Further genes annotated to more specific terms (77):
- ELMO2 (engulfment and cell motility 2)
- RTL1 (retrotransposon Gag like 1)
- RAB3GAP2 (RAB3 GTPase activating non-catalytic protein subunit 2)
- BBS12 (Bardet-Biedl syndrome 12)
- IARS2 (isoleucyl-tRNA synthetase 2, mitochondrial)
- AKT1 (AKT serine/threonine kinase 1)
- PRDM16 (PR/SET domain 16)
- BBS5 (Bardet-Biedl syndrome 5)
- TBX15 (T-box transcription factor 15)
- PDPN (podoplanin)
- GPR101 (G protein-coupled receptor 101)
- KMT2A (lysine methyltransferase 2A)
- UBE4B (ubiquitination factor E4B)
- CKAP2L (cytoskeleton associated protein 2L)
- KDSR (3-ketodihydrosphingosine reductase)
- WDPCP (WD repeat containing planar cell polarity effector)
- PRKCZ (protein kinase C zeta)
- GABRD (gamma-aminobutyric acid type A receptor subunit delta)
- CEP290 (centrosomal protein 290)
- SLC25A12 (solute carrier family 25 member 12)
- LZTFL1 (leucine zipper transcription factor like 1)
- CTSC (cathepsin C)
- TTC8 (tetratricopeptide repeat domain 8)
- TUBB (tubulin beta class I)
- MKKS (MKKS centrosomal shuttling protein)
- CFAP418 (cilia and flagella associated protein 418)
- NFIX (nuclear factor I X)
- SLC25A24 (solute carrier family 25 member 24)
- SDCCAG8 (SHH signaling and ciliogenesis regulator SDCCAG8)
- MKS1 (MKS transition zone complex subunit 1)
- BRD4 (bromodomain containing 4)
- RAD21 (RAD21 cohesin complex component)
- SCAPER (S-phase cyclin A associated protein in the ER)
- GJB4 (gap junction protein beta 4)
- NPHP1 (nephrocystin 1)
- BBS7 (Bardet-Biedl syndrome 7)
- TP63 (tumor protein p63)
- BBS4 (Bardet-Biedl syndrome 4)
- SCLT1 (sodium channel and clathrin linker 1)
- GJB3 (gap junction protein beta 3)
- TRIM32 (tripartite motif containing 32)
- PRMT7 (protein arginine methyltransferase 7)
- KCNJ8 (potassium inwardly rectifying channel subfamily J member 8)
- IRF6 (interferon regulatory factor 6)
- IFT74 (intraflagellar transport 74)
- MMP23B (matrix metallopeptidase 23B)
- LUZP1 (leucine zipper protein 1)
- BBIP1 (BBSome interacting protein 1)
- RAB3GAP1 (RAB3 GTPase activating protein catalytic subunit 1)
- MAPK1 (mitogen-activated protein kinase 1)
- DLK1 (delta like non-canonical Notch ligand 1)
- PRKG2 (protein kinase cGMP-dependent 2)
- BBS10 (Bardet-Biedl syndrome 10)
- SKI (SKI proto-oncogene)
- BBS2 (Bardet-Biedl syndrome 2)
- BMP1 (bone morphogenetic protein 1)
- KCNAB2 (potassium voltage-gated channel subfamily A regulatory beta subunit 2)
- RAB18 (RAB18, member RAS oncogene family)
- MBD5 (methyl-CpG binding domain protein 5)
- CPOX (coproporphyrinogen oxidase)
- ABCC9 (ATP binding cassette subfamily C member 9)
- WASHC4 (WASH complex subunit 4)
- CASZ1 (castor zinc finger 1)
- MEG3 (maternally expressed 3)
- IFT172 (intraflagellar transport 172)
- RERE (arginine-glutamic acid dipeptide repeats)
- IFT27 (intraflagellar transport 27)
- TWIST1 (twist family bHLH transcription factor 1)
- BBS9 (Bardet-Biedl syndrome 9)
- SUCLA2 (succinate-CoA ligase ADP-forming subunit beta)
- CEP19 (centrosomal protein 19)
- GJA1 (gap junction protein alpha 1)
- CYP19A1 (cytochrome P450 family 19 subfamily A member 1)
- PPP1R21 (protein phosphatase 1 regulatory subunit 21)
- AFF4 (ALF transcription elongation factor 4)
- MAPRE2 (microtubule associated protein RP/EB family member 2)
- TWIST2 (twist family bHLH transcription factor 2)

Identifier: HP:0001007
Synonyms: Excessive hairiness
Parent terms: is a Abnormal hair quantity
Child terms with annotated genes: Generalized hirsutism (89); Localized hirsutism (23)
